microRNA set: TADA2B
Species: Homo sapiens
Database: miEAA, NPInter mature

microRNAs (1):
- hsa-miR-155-3p
